Set: syncytiotrophoblast
Species: Homo sapiens
Database: Harmonizome dataset TISSUES Text-mining Tissue Protein Expression Evidence Scores
Description: Syncytial layer that forms the outermost fetal layer in the placenta and is thus the interface with maternal tissue. Has invasive capacity - though in a regulated manner. (BRENDA Tissue and Enzyme Source Ontology, BTO_0001335)
Set type: tissue
Association: protein-tissue associations from automated text-mining of biomedical literature
Measurement: association by text-mining

Genes (362):
CSH2, CSH1, GCM1, ERVFRD-1, ERVW-1, LGALS1, PSG9, FCGRT, LGALS13, HLA-G, PLAC1, ERV3-1, PAPPA, PAPPA2, LNPEP, ALPP, ALPG, ALPL, ENDOU, CTBS, ABCG2, ASCL2, INSL4, FLT1, SLC38A2,
TF, KRT7, HSD11B2, AFP, GH1, TFPI2, SLC2A1, SLC1A5, GH2, TFRC, INHA, MFSD2A, HTRA4, PKD2, HSD11B1, CGB3, NOS3, KRT18, HSD3B1, PGF, SLC6A6, ANXA2, F2R, SPINT1, PSG11,
CGB8, MAP2K2, LEP, DSP, CRH, BCL2, ZNF597, CGB7, CGB5, TAP1, CDH1, PSG5, CENPV, HSD17B1P1, IGF1, IGFBP1, IDO1, KCNE5, SLC13A4, SLCO2B1, EGFR, AGTR2, MYOF, DLX4, SLC29A2,
HPGD, HLA-A, TFAP2A, CD46, HLA-E, SERPINA6, HTRA1, PTHLH, FASLG, SIGLEC6, SLC29A1, HLA-B, PCNA, HAND1, THBD, HSD17B1, ENPEP, PSG4, ABCB1, PUM3, FTH1, ANXA5, DYSF, COMMD1, PTGES3,
CD59, ACTG1, CSF1R, DNAH8, B2M, CYP19A1, TRO, UCN, FTL, CASP14, CDKN1C, SLC38A1, PZP, TPBG, TP53, PSG8, ATP2B1, CYP27B1, TGFB1, ABCC2, ACTB, HLA-C, NHERF1, TBC1D10A, TMED2,
PROK1, TFPI, EZR, DUSP23, SLC30A5, SCARB1, LDHA, LEPR, SLC46A1, TNF, INS, SLC22A9, MNX1, CD55, SLC22A11, ANGPT2, MMP9, CRHR2, MIB1, SP1, PAEP, AQP9, NODAL, SCARB2, SLC40A1,
FCGR1A, KDR, FOLR3, HPS1, IL1B, TPK1, TTPA, EOMES, CGA, ICAM1, AHNAK, VEGFA, CDH11, CASP3, CD36, MMP2, SDC1, FCGR2C, PEG10, TRPV6, ENG, FGF4, FN1, RAPGEF3, MAS1,
NHERF2, SP3, MMP15, CLIC3, HFE, AGTR1, SENP1, SLCO4A1, PLG, HIF1A, TEAD3, STARD7, SLC10A6, PPARG, LIPG, ACE2, SLC30A1, TNFRSF1A, LDLR, ADAM12, KISS1R, FRS3, ABCC1, EDN1, MAOA,
MKI67, ZFTRAF1, C19orf33, ADIPOR2, SLC28A1, STS, SLC30A4, CRHR1, PTGES, TCL1B, HSD17B6, GPC3, SLC2A9, FBXW8, NT5E, SNTG1, SLC28A2, NCOA3, SERBP1, MUC1, SLC16A2, RPS4Y1, RXRA, GALNT2, SULT2A1,
ELF5, ADM, CDX2, ANGPT1, ARHGAP17, PSG1, ADIPOR1, SLC6A2, DNTT, VASH2, GJB3, FLOT2, ESRRB, CASP8, PCDH12, ALB, AANAT, MMP14, RMDN3, AQP3, GJA1, DPP4, APOH, S100G, GJB2,
TNFRSF14, SLC26A2, TROAP, SLC16A3, OSCP1, F3, TGIF1, TLR2, SLC13A1, PIGF, GAPDH, MCF2, FURIN, MME, CUL7, BAX, ERBB4, BCL9L, ERAP2, DLX3, CD200, SLC44A1, ARHGEF19, KISS1, PLAU,
CTSC, SERPINH1, MAP2K1, BMP4, IL1A, SFRP4, ERBB2, CYP2B6, DDX3Y, ZFAT, POMC, ATP7A, LRP2, PTH, KIFC1, PPM1A, INSL6, NOP56, FCGR2B, LDHB, PAK6, UCN3, BYSL, MAP3K20, PROM2,
UCN2, NUDT10, SLC10A1, CAV1, IGFBP3, PTGFR, VDAC3, BSG, ABCB4, MTA3, CALM3, ATP11A, CALM2, GLIS3, CALM1, LRBA, VWF, SLC24A3, LHCGR, UBP1, BCL9, FLOT1, ROBO1, CADM1, TFR2,
GPC1, FAT2, KLF8, ABCG1, KIF17, ACVR2A, SLC11A2, ANXA6, FLT4, GYPC, ESR1, CEACAM1, PCSK6, JUNB, KRT17, JUND, GALNT1, IK, FBXW2, NSG2, CDH5, PPP1R13L, ABCB5, FOSL1, P2RY6,
TGFB3, MUC15, DENR, ITGA6, CTNNA3, LDHAL6A, IL12B, RLN1, SLC38A5, CCL16, P4HB, GNRH1
